Pathway: orexin/hypocretin signaling pathway
Species: Homo sapiens
Database: Rat Genome Database Pathway Ontology annotations
Description: The orexin/hypocretin signaling appears to play a role in the stimulation of food intake. Alterations of the system are associated with the narcolepsy sleep disorder.
Identifier: PW:0000583
Parent terms: is a peptide and protein hormone signaling pathway
Child terms with annotated genes: orexin/hypocretin signaling pathway via orexin/hypocretin receptor 1 (3); orexin/hypocretin signaling pathway via orexin/hypocretin receptor 2 (4)
Evidence codes: ISO sequence orthology; TAS traceable author statement

Genes annotated directly (4):
- HCRTR2 (hypocretin receptor 2): TAS PMID:17299454
- HCRTR1 (hypocretin receptor 1): TAS PMID:17299454
- HCRT (hypocretin neuropeptide precursor): TAS PMID:17299454
- PCSK1 (proprotein convertase subtilisin/kexin type 1): ISO PMID:12809692

Further genes annotated to more specific terms (2):
GNAQ, GNAI1
